Phenotype: decreased acute inflammation
Species: Mus musculus
Database: Mouse Genome Informatics, Mammalian Phenotype annotations of single-gene genotypes
Description: less than the expected early reaction of the microcirculation, characterized by movement of fluid and leukocytes from the blood into extravascular tissues; initiated by injury, infection, or local immune response
Identifier: MP:0005087
Synonyms: diminished acute inflammation; diminished acute inflammatory response; reduced acute inflammation; reduced acute inflammatory response
Parent terms: is a decreased inflammatory response; is a abnormal acute inflammation
Child terms with annotated genes: decreased susceptibility to type I hypersensitivity reaction (36); decreased susceptibility to type II hypersensitivity reaction (2); decreased susceptibility to type III hypersensitivity reaction (2); decreased susceptibility to type IV hypersensitivity reaction (60); decreased susceptibility to endotoxin shock (77)

Genes whose perturbation gives this phenotype (26):
- Adora3 (adenosine A3 receptor): Adora3<tm1Jbsn>/Adora3<tm1Jbsn> PMID:12220556
- Alox5 (arachidonate 5-lipoxygenase): Alox5<tm1Bhk>/Alox5<tm1Bhk> PMID:7809134
- Alox5ap (arachidonate 5-lipoxygenase activating protein): Alox5ap<tm1Bhk>/Alox5ap<tm1Bhk> PMID:9091580
- Arel1 (apoptosis resistant E3 ubiquitin protein ligase 1): Arel1<em1Bbc>/Arel1<em1Bbc> PMID:31578312; Arel1<em1Bbc>/Arel1<+> PMID:31578312
- B4galt1 (UDP-Gal:betaGlcNAc beta 1,4- galactosyltransferase, polypeptide 1): B4galt1<tm1Yiw>/B4galt1<tm1Yiw> PMID:12714507
- Btk (Bruton agammaglobulinemia tyrosine kinase): Btk<xid>/Btk<xid> PMID:15117762
- Ccr2 (C-C motif chemokine receptor 2): Ccr2<tm1Ifc>/Ccr2<tm1Ifc> PMID:11591787
- Cd1d1 (CD1d1 antigen): Cd1d1<tm1Luc>/Cd1d1<tm1Luc> PMID:15485631
- Cd44 (CD44 antigen): Cd44<tm1Mak>/Cd44<tm1Mak> PMID:15901765
- Creb3l3 (cAMP responsive element binding protein 3-like 3): Creb3l3<tm1.1Sad>/Creb3l3<tm1.1Sad> PMID:18704925
- Ednrb (endothelin receptor type B): Ednrb<tm1Ywa>/Ednrb<tm1Ywa> PMID:10496965; Ednrb<tm1Ywa>/Ednrb<+> PMID:10496965
- Fpr2 (formyl peptide receptor 2): Fpr2<tm1.2Jimw>/Fpr2<tm1.2Jimw> PMID:23454745
- Ggt5 (gamma-glutamyltransferase 5): Ggt5<tm1Mwl>/Ggt5<tm1Mwl> PMID:11463821
- Hpse (heparanase): Hpse<tm1.2Mdh>/Hpse<tm1.2Mdh> PMID:24532362
- Il17f (interleukin 17F): Il17f<tm1Cdon>/Il17f<tm1Cdon> PMID:18411338
- Il1b (interleukin 1 beta): Il1b<tm1Lvp>/Il1b<tm1Lvp> PMID:7621081
- Irak4 (interleukin-1 receptor-associated kinase 4): Irak4<tm1Lix>/Irak4<tm1Lix> PMID:17470642
- Itgb2 (integrin beta 2): Itgb2<tm2Bay>/Itgb2<tm2Bay> PMID:10228023
- Lta4h (leukotriene A4 hydrolase): Lta4h<tm1Bhk>/Lta4h<tm1Bhk> PMID:10586081
- Pla2g5 (phospholipase A2, group V): Pla2g5<tm1Jarm>/Pla2g5<tm1Jarm> PMID:14761945
- Ptgir (prostaglandin I receptor (IP)): Ptgir<tm1Sna>/Ptgir<tm1Sna> PMID:9262402
- Ptk2b (PTK2 protein tyrosine kinase 2 beta): Ptk2b<tm1Schl>/Ptk2b<tm1Schl> PMID:12960403
- Spp1 (secreted phosphoprotein 1): Spp1<tm1Rit>/Spp1<tm1Rit> PMID:15485631
- Tlr4 (toll-like receptor 4): Tlr4<lps-n>/Tlr4<lps-n> PMID:8982246
- Tradd (TNFRSF1A-associated via death domain): Tradd<tm1.1Mak>/Tradd<tm1.1Mak> PMID:18719121; Tradd<tm1.1Mak>/Tradd<+> PMID:18719121
- Tslp (thymic stromal lymphopoietin): Tslp<tm1(KOMP)Vlcg>/Tslp<tm1(KOMP)Vlcg> PMID:22585305

Further genes annotated to more specific terms (157):
Tnf, F2, Ticam1, Sod3, S100a9, Icam1, Ccl5, Stxbp2, Cebpb, Cd28, Nlrp12, Stim1, Cd83, S1pr3, Ccr5, Cckbr, Litaf, Cav1, Ecm1, Il12a, Ccr1, Clec4d, F2r, Npy1r, Ube2n,
Itgal, Il13ra2, Trip10, Orai1, Cd40, Ccr6, Cd74, H2-DMa, Ikbkg, Zdhhc11, Cd209b, Cd14, C9, Mmp3, Il21r, Enpp2, Mapkapk2, Fcgr3, Gm41610, Nr1h3, Acss2, Cpa3, Bdkrb1, F3, Kit,
Sh3yl1, Casp4, Nmi, Nox4, Nod2, Clic4, Suv39h1, Birc3, Ptgs2, Ifi204, Cysltr2, Ido1, Ahr, Fcer1a, Irak2, Mmp19, Ptger1, Lta, Il1r1, Clec4e, Il15, Pycard, Ephb6, Ms4a2, Tnfsf4,
Gca, Apoe, Cxcl10, Ccl3, Pla2g3, Akip1, Serpinb3a, Ptgdr, Tgm2, Ighm, Bid, Trpv1, Pla2r1, Anxa5, Ifng, Nlrp10, Ccrl2, Apcs, Rag2, Gna11, Il17a, Ms4a6d, Serpine1, Il3, Ccl2,
Cxcl5, Cd81, Gab2, Ltb4r1, Tyrobp, Pgf, Lbp, Parp1, Mif, Ifngr1, Nos2, Peli1, Map3k8, Ccr7, Cd207, Vipr2, Il33, Stat1, Tnfrsf1a, Rhoh, Mrs2, Sbsn, Ptgdr2, Sphk1, Tnfrsf4,
Ptger4, Ifngr2, Ifi35, Fcer1g, Ltc4s, Ltb4r2, Nfkbib, Ptprc, Nlrp3, Naaa, Sema4a, Ptgds, Cysltr1, Mmp25, Il12b, Ido2, Hmgxb4, F2rl1, Ly96, Il18, Nsmaf, Ccl17, Lacc1, Ccr4, Fut7,
Il34, Apba3, Selp, Relb, Cyth2, Terf2ip, Eef1a2
